Transcription factor: ZGLP1 (zinc finger GATA like protein 1)
Species: Homo sapiens
Database: ChEA3 tissue library, colon
Content: genes co-expressed with the factor in samples of this tissue

Co-expressed genes (300):
PRR22, LYG1, ASIC3, SAMD1, TGM1, UCN, SPRN, PAXX, P2RY11, SPOUT1, TSEN54, TMEM86B, STX10, CRYGS, DCST2, PLA2G4B, YJEFN3, WASHC1, FITM1, RBM10, CHRNA10, NSUN5P2, AL513523.1, AL513523.2, MBD3,
SARS2, TACC3, TCAP, TEDC1, SELENOO, NSUN5, SLC19A1, HRAS, SNAPC4, CDC34, TREX2, CLEC18B, RANGAP1, ARL16, SRRT, RFNG, ATAD3B, FO538757.1, SH3GL1P3, NR2C2AP, DHX34, ACD, LCAT, ATXN7L2, ALKBH4,
AC006014.8, SCX, SYMPK, DHX30, ATP2A1, PTDSS2, FAM229A, ANAPC2, NCAPH2, INTS11, FAAP100, WRAP73, NELFA, NAT9, THOC6, DPP7, POLL, PELP1, WASH6P, TRMU, POLRMT, ENO3, BCL7C, ARMC7, CCDC137,
XAB2, TJAP1, DAZAP1, KCTD2, C1orf159, TBC1D10B, MYPOP, LTB4R, UCP3, NMRAL1, MEN1, SLC39A3, TRIM11, PYCR2, MUTYH, SLX9, CYP2D7, WASH7P, DXO, PRR14, ZFTRAF1, ADM5, CHKB-CPT1B, SSBP4, RP4-583P15.15,
CPT1B, NCLN, WNT10B, NOC4L, HGS, GTPBP3, WDR46, EHMT2, NUDT1, ZDHHC11, AC004985.12, CEMP1, FBRSL1, THOP1, TRMT1, MRPL38, PIDD1, MTG2, CCDC17, SAC3D1, SLC25A28, BOP1, ZACN, LRRC45, SLC66A1,
C1orf35, PTOV1, OXLD1, MATN4, CDC37, RRP1, KAT2A, AANAT, PSMD13, SNRPB, KLHDC4, GBA1LP, NOP2, INAFM1, TPRA1, WASH2P, CDH24, MRPL28, PHKG2, CLPP, QRICH2, OGFR, AOC2, EXOSC4, TRAF2,
GCAT, PPP2R3B, ATAD3A, DPH7, KRI1, FAU, IRF3, TAF1C, CD2BP2, CTD-2583A14.11, FAM156B, DALRD3, LSM10, LRFN1, XRCC3, BRAT1, AFG3L1P, ZNF598, MRM3, ATG4B, CTU2, PILRB, MTX1, HES4, ENTR1,
PSMG3, GPS1, FOXD4, RPP21, PGP, NPRL3, MAP2K7, SLC25A39, DHX37, ATP5F1D, MCRS1, TEKTIP1, ELOF1, POLD1, NRADDP, FAHD2CP, KLF16, SF3B4, AMH, RPS6KA4, AGER, MAP4K2, DEF8, IL27RA, TOP3B,
DUS1L, SCNN1D, AC002398.9, HEXD, PKMYT1, CLEC18A, EEF1D, RHBDD3, TRIM28, TCF25, MTFP1, RP4-800G7.2, ZDHHC8, CALML6, FARSA, NOC2L, MFSD12, RNF31, TOMM6, TMOD4, INPP5E, MZT2A, EMC9, TXNL4A, PYGO2,
CCDC124, DNLZ, GTF2H4, ATP13A1, FZR1, DCAF15, UPK3BL1, ZMYND19, RING1, ZNF276, ELAC2, PLAC8L1, TMED1, TIMM44, KLHL17, PERM1, FAAHP1, TCF3, FDX2, FBXO44, ZNF689, ILKAP, MTA1, RP11-552F3.12, RNF151,
GNMT, MRPS26, MRTO4, AKAP8L, TSR3, FKBPL, ALOXE3, RNF208, AURKAIP1, TNPO2, CCHCR1, SIVA1, TMEM89, CCNF, NOSIP, RECQL4, LRP5L, CACTIN, PYCR3, ST20, TMEM221, STK25, EMC8, TERT, MARCHF9,
EDC4, PAK6, SLC25A19, LAMTOR4, ZNF653, MUM1, RPS19BP1, GSK3A, XKR8, ATP6V0B, ESS2, RP4-635E18.9, GTSE1, CXXC1, CTD-2369P2.12, PSMC5, POLR3H, FAM193B, RP4-583P15.14, RNPS1, HDHD5, RFX1, TEX29, DGKZ, AC112497.1
